hsa-miR-1912
Homo sapiens, Harmonizome dataset TargetScan Predicted Nonconserved microRNA Targets

microRNA 1912. microRNAs (miRNAs) are short (20-24 nt) non-coding RNAs that are involved in post-transcriptional regulation of gene expression in multicellular organisms by affecting both the stability and translation of mRNAs. miRNAs are transcribed by RNA polymerase II as part of capped and polyadenylated primary transcripts (pri-miRNAs) that can be either protein-coding or non-coding. The primary transcript is cleaved by the Drosha ribonuclease III enzyme to produce an approximately 70-nt stem-loop precursor miRNA (pre-miRNA), which is further cleaved by the cytoplasmic Dicer ribonuclease to generate the mature miRNA and antisense miRNA star (miRNA*) products. The mature miRNA is incorporated into a RNA-induced silencing complex (RISC), which recognizes target mRNAs through imperfect base pairing with the miRNA and most commonly results in translational inhibition or destabilization of the target mRNA. The RefSeq represents the predicted microRNA stem-loop. [provided by RefSeq, Sep 2009] (NCBI Entrez Gene Database, 100302144)

Link: http://www.targetscan.org/cgi-bin/targetscan/vert_70/targetscan.cgi?mirg=hsa-miR-1912
Set type: microRNA
Association: target gene-microRNA associations predicted using nonconserved miRNA seed sequences
Measurement: association by computational motif search

Genes (410):
GSDME, TSFM, DYNC1I1, CBLN1, CHRNA9, CAB39L, PTPRG, SPCS2, TMEM64, SCEL, MRPL33, SMC4, ADAM23, GPCPD1, GNAT2, CREB1, PCDHB12, NQO1, DYM, ERICH1, FDFT1, ATOH7, DDO, FAM20A, MTRF1,
MRPL54, COMMD9, CSDE1, RIPOR3, SNRPB2, POP5, PDLIM7, KCTD9, UST, MLKL, GALM, PLA2G3, TREM1, SH3BP5, TCP11L1, TMEM9B, MRE11, GBP2, MYOT, MACC1, HBEGF, IL20RA, LYPD1, CLTC, KIAA0319L,
ASH1L, SEC14L5, GATA3, DMTN, TBC1D10B, MBOAT7, SPEF2, KRT19, SEC11A, ZNF555, CHRNG, RNASE3, IHO1, GSTCD, OAT, RALYL, KMT5B, ELAC2, ILF3, RTL3, SRD5A1, SLC46A2, MRPL35, AKR1D1, IFRD1,
SLFN13, LRIG1, KIAA1210, CDAN1, CYP3A43, SCN8A, RNF32, B3GLCT, ANKMY2, PROM1, PDCD2, STEAP3, MRAP2, ARL10, TOMM20, NBPF3, RHOH, TBC1D8B, TMEM186, POLQ, CTDSPL, SMAP2, TSEN2, TRPC5, TRIM7,
KCTD16, NBPF14, NBPF15, MYADML2, SON, GHITM, IGSF9B, PRPSAP1, KRABD5, ITGA5, SMG7, STMN2, TRAK1, SLC34A1, GRIN3A, ZNF320, FOXL1, TGFBR1, SYNGR2, VPS26A, MEAK7, SLC10A7, STX6, ADCY6, TCF7,
SLC25A26, ZNF229, NDE1, ALG13, RRAS2, SH3BP5L, TYSND1, SLC1A1, SCD, GIMAP8, SHROOM3, GABARAPL2, CLNS1A, PDCD1LG2, NSUN7, NT5DC1, NTRK2, SOX30, KLC3, SMURF1, ZNF345, ARID1A, ZNF541, SLC6A15, CDIP1,
CALCOCO2, TMEM174, HIVEP2, ACTL6B, RGS7BP, B3GNT6, FRRS1, SUDS3, ZC4H2, ACTR3C, DPP10, HAPLN4, SLC25A13, RBMX, ZNF564, LRRTM4, BAALC, SPATA6L, SLC13A5, WASF3, NAPEPLD, SRSF7, SPATA12, PLCB1, HDDC3,
EPHB1, PCDHB7, CLVS1, CACNA1G, GPRASP3, VWA3A, IGF1R, GPR183, SYT15, CACNA2D4, ATL3, FGFR1OP2, ZDHHC23, POU2AF2, MET, NBPF11, SNX16, CALHM3, MTSS1, ORMDL3, CREB3, USP16, GPD1, YKT6, COA7,
CNN2, ERMP1, SNTB2, ABCC4, SLC26A4, CPB1, DDTL, FBXO46, CTSS, DIS3, ANP32E, PPL, RPL28, AGGF1, RB1, MS4A3, SSR2, MATCAP2, BTN2A2, MRPS23, KDM4C, ABHD13, RAP2B, LOC554223, ALPI,
KRR1, PDE11A, KAT6A, ANKRD45, PCSK5, TCERG1, MARF1, LIN28B, MAP3K14, HSPA12A, ADCYAP1R1, SMKR1, LRRTM2, PHF6, ANGPT1, C5orf63, UTP3, ZC3HC1, AMER1, SPDL1, TMEM43, GAB1, FCGR2B, NCR3LG1, PIK3CG,
CHRNB4, PATE1, EPPK1, MARCKS, ICMT, KLRD1, BCAN, SOX5, TTLL5, TXNDC16, SEC24A, DCUN1D5, LRRC8E, TCEAL4, UBASH3B, SRD5A3, UBASH3A, STEAP2, ACSS2, BPTF, TICAM1, COMMD6, SLITRK2, MFN1, ABCA12,
ACKR4, DSTYK, TIPE3, KIAA1143, HTR2C, TNK2, PEX7, SLC35A3, CDC6, STX12, FGFBP1, PSME4, TARP, C20orf203, COL4A3, FLG, ZNF341, DACT2, MROH9, GALNT8, PRR9, TEF, ABRAXAS2, APTX, KRTAP5-9,
RAB2B, MKX, NSUN3, INPP5D, SREBF1, DPT, FLOT2, CCNP, NGDN, SLC30A10, JCAD, NCOA4, ATP10B, BLZF1, GPR62, TM9SF3, RNPS1, FADS6, COQ7, SOWAHC, UBE4A, DDX21, POLR2M, CD36, SLC22A3,
NKAP, LPL, DDX17, CCNJ, LRATD2, PADI1, CHTOP, ANKRD42, TEX261, SCN4A, RAC2, CLSPN, DMRT2, NIBAN1, STXBP4, ENPP4, ZNF431, PCSK1, CALM2, GCOM1, BNIPL, ANKK1, CXCR1, SNX27, TGFBR2,
TNFRSF9, KCNMB4, KIAA1549L, SYN2, ITGA6, MFSD12, CDC34, FAM204A, L3MBTL1, ARLN, ARG2, ABHD14B, MOB1B, RAD18, TUBB, KNG1, ARF5, LITAF, DDX47, WNK1, ATG14, NEMP1, UPB1, BORCS7, STK17A,
HAPLN1, RPL15, ARGFX, SAE1, WRN, ZNF200, PRDM10, AGPAT4, ATP6V0B, TKT, MOBP, PDLIM5, GK5, SPINK7, NAT8, ZCCHC9, SEPTIN6, DIXDC1, OTOF, METTL8, VAV2, IQCJ, PEG3, C20orf173, UBE2A,
KRTAP4-12, ZNF780B, KREMEN1, TMBIM1, PUF60, SPTBN1, VPS53, COL19A1, FCGBP, LNPK
